# Hodgkin's lymphoma

Organism: Mus musculus
Source: Alliance of Genome Resources disease annotations
Evidence codes: IEA electronic annotation

A lymphoma that is marked by the presence of a type of cell called the Reed-Sternberg cell.

Associated genes (15):
- Gstt1 (glutathione S-transferase, theta 1): implicated via orthology, IEA based on GSTT1 (Hsa)
- Junb (jun B proto-oncogene, AP-1 transcription factor subunit): marker via orthology, IEA based on JUNB (Hsa)
- Sdc1 (syndecan 1): marker via orthology, IEA based on SDC1 (Hsa)
- Gstm1 (glutathione S-transferase, mu 1): implicated via orthology, IEA based on GSTM1 (Hsa)
- Gstm3 (glutathione S-transferase, mu 3): implicated via orthology, IEA based on GSTM1 (Hsa)
- Cd68 (CD68 antigen): marker via orthology, IEA based on CD68 (Hsa)
- Gstm2 (glutathione S-transferase, mu 2): implicated via orthology, IEA based on GSTM1 (Hsa)
- Pramel13 (PRAME like 13): marker via orthology, IEA based on PRAME (Hsa)
- Il10 (interleukin 10): marker via orthology, IEA based on IL10 (Hsa)
- Gstm6 (glutathione S-transferase, mu 6): implicated via orthology, IEA based on GSTM1 (Hsa)
- Klhdc8b (kelch domain containing 8B): implicated via orthology, IEA based on KLHDC8B (Hsa)
- Il6 (interleukin 6): marker via orthology, IEA based on IL6 (Hsa)
- Icam1 (intercellular adhesion molecule 1): marker via orthology, IEA based on ICAM1 (Hsa)
- Nfkbia (nuclear factor of kappa light polypeptide gene enhancer in B cells inhibitor, alpha): implicated via orthology, IEA based on NFKBIA (Hsa)
- Jun (Jun proto-oncogene, AP-1 transcription factor subunit): marker via orthology, IEA based on JUN (Hsa)

Identifier: DOID:8567
Synonyms: CHL; HL; Hodgkin's disease; Hodgkin's sarcoma; Hodgkin disease; Hodgkin lymphoma
Parent terms: is a lymphoma
